Term: mesangium
Species: Homo sapiens
Database: TISSUES (Jensen lab), knowledge channel; confidence from 1 to 5
Description: The thin membrane that helps support the capillary loops in a renal glomerulus.
Identifier: BTO:0002494
Parent terms: part of renal glomerulus
Child terms with annotated genes: mesangial cell (23)
Aspect: BrendaTissueOBO

Genes annotated directly: confidence 4, UniProtKB-RC (23):
- C1orf198 (chromosome 1 open reading frame 198)
- WNT5A (Wnt family member 5A)
- PGM1 (phosphoglucomutase 1)
- DIAPH3 (diaphanous related formin 3)
- ARHGAP5 (Rho GTPase activating protein 5)
- SLCO3A1 (solute carrier organic anion transporter family member 3A1)
- ATP6AP2 (ATPase H+ transporting accessory protein 2)
- WDR81 (WD repeat domain 81)
- P2RX5 (purinergic receptor P2X 5)
- SLC30A4 (solute carrier family 30 member 4)
- ZFHX4 (zinc finger homeobox 4)
- NAA60 (N-alpha-acetyltransferase 60, NatF catalytic subunit)
- PLAU (plasminogen activator, urokinase)
- OSTC (oligosaccharyltransferase complex non-catalytic subunit)
- TRIM46 (tripartite motif containing 46)
- ARHGEF10L (Rho guanine nucleotide exchange factor 10 like)
- AQP1 (aquaporin 1 (Colton blood group))
- XRN1 (5'-3' exoribonuclease 1)
- SLC16A4 (solute carrier family 16 member 4)
- DOCK7 (dedicator of cytokinesis 7)
- SERPINB7 (serpin family B member 7)
- ELAPOR2 (endosome-lysosome associated apoptosis and autophagy regulator family member 2)
- H0YN99_HUMAN
